# GOBP_NEGATIVE_REGULATION_OF_MULTICELLULAR_ORGANISMAL_PROCESS

Organism: Homo sapiens
Source: MSigDB 2026.2.Hs, GO biological process

negative regulation of multicellular organismal process

Members (1134):
SDC4, PARP3, MIR378A, TSPAN8, MIR206, PGAM5, ARRB2, MIR18A, ZNF706, GAS6, GSK3B, XCL1, CSK, RHEB, PCM1, LGALS9, ABCC8, MIR205, OAS3, FGF3, MCF2, IDH2, FCGR2B, LAPTM4B, EPHB2,
EPN2, PSMB8, RAB11FIP1, CDH3, HDAC9, MIR487B, MICA, RNF6, PTPRM, GSTP1, KRT1, ABCG5, FGF23, RGS4, SREBF2, TRPC5, MDK, ALOX5, GSK3A, C5AR2, CD34, SOD1, IL1RAP, SIRPA, FRS2,
MIR145, DCN, FFAR1, EXTL3, ATP2A1, NOG, LDLR, SCT, ECM1, THBS4, DLX1, VASH1, GTF2I, CRHBP, GNRH1, ZFP36, SOCS1, PF4, SAMSN1, IFNA2, PLCL2, CBFB, MIR181B1, INHBB, TACSTD2,
DKK1, IRAK3, RGMA, GLTPD2, MAP2K6, CD274, SPRED1, DAPL1, DDX56, PLA2G2A, MT3, MIR185, GBA1, DRD2, NFKBIA, ATOH1, SRF, ELAPOR2, IRF2, MIR15B, MIR29B1, IFT54, APP, TREM2, MIR26A1,
CREB3L1, LILRA4, SIGIRR, ADAMTS18, SINHCAF, CUL4B, PLAU, IGF1, TNFAIP6, NR1H2, TET1, MIR203A, VSIG4, LHX2, POMC, MIR194-1, GATA6, RNLS, GDF15, MIR874, APOC3, ABCD1, NOS3, TNFRSF1A, MIR657,
RB1, C1QTNF3, FGF13, FGA, NPR3, MBD1, MIR181C, KHSRP, BTN2A2, ABCD2, CHRNA7, TNFAIP3, IRF1, ARHGDIB, IL4, NPY2R, MAP2K5, SMAD2, DRD3, NPR1, CARTPT, HIF1A, CST7, WNT7A, RBBP7,
MIR504, ANXA5, ADGRB3, ADIPOR1, APPL2, JAM2, ADGRB2, TNF, RNF125, JUND, PFN2, CMKLR1, GLMN, UFD1, MIR885, WNT10B, IKBKB, MIR506, WNT3A, PHF14, RGS2, FUZ, TNMD, MIR96, CARD8,
TGFBR1, CNTF, IL17D, MIR373, IL12A, ACOT13, LILRB2, CTPS1, PROC, NFKBIL1, BMP5, MIR152, STAT5A, EPHA3, KAT8, DOCK4, IL19, FFAR4, DDIT3, PSMB3, INHA, CRH, ID2, MAPKBP1, MIR107,
MIR411, MIR101-1, KISS1R, PSMA6, USF3, PSMB2, FER, MIR503, GLRX3, SFMBT1, MIR212, GRN, HLA-E, APCS, DOCK7, OVOL3, OPRK1, LGALS1, F2RL1, MARVELD3, APOH, MIR130A, PSMB1, NODAL, GJA1,
OTUD7B, EDN1, NPSR1, CPB2, CARD16, MIR520G, ANGPTL3, NOVA1, MIR181D, SRC, GCLC, PPM1B, MIR488, ACVR2B, PRICKLE1, ECSCR, BMAL1, IL1B, THBS1, DLL1, PCSK9, MIR1908, PSMA2, TAC4, SIN3A,
CNR2, SPX, HFE, GIT1, HLA-F, ADGRB1, MIR379, RUNX1, MIR137, PLN, FOXJ1, MIR149, CHADL, CTSG, NLRP7, MIRLET7F1, NMBR, IL20RB, DICER1, SIRT2, IL6, ANGPTL7, RBBP4, SOSTDC1, DIP2B,
SMAD4, ACOT11, NOTCH1, TP73, APOE, MIR125B1, MIR202, KLHL22, GGCX, SYT4, PPHLN1, ACVR1C, RAD21, LAMA4, ENPP3, ARID4B, TBX5, ABCG8, IL2, INHBE, TARM1, LAX1, HMOX1, TRIM27, SNAI2,
PDGFA, CDKL3, PTN, RC3H2, SMAD7, EPHA7, UBASH3B, CD63, SPTBN4, MIR138-1, MIR134, MIR495, CRY2, MIR147A, ADIPOQ, MEFV, MIR939, AGO1, MIR136, NPVF, MIR223, PROS1, C1QC, FOXO4, BRMS1L,
MIR222, OVOL2, SHH, RC3H1, FKBP1B, CST3, SYNJ2BP, ALOX12, PRTG, ATF2, CCR2, BST2, BMP10, DCANP1, BANK1, TMX1, IL20RA, MIR100, FOXC1, MPHOSPH8, MEF2C, PITX3, TYROBP, YJEFN3, ATP2B4,
MIR16-1, MIR26B, SLAMF8, LEP, EMILIN1, TLR6, PYY, CDKN2A, NOL3, VTCN1, PTPN2, GHRL, STK11, CYBA, APOM, OSR1, ADCY10, RAB11FIP5, CR1, RAP1GAP, KLF4, IL13, HLA-DRB1, QKI, GRP,
DUSP18, CD84, ISM1, PDCD4, PTPN11, FOXA2, NRDC, ARG1, HOXC10, ATG5, MIR30B, NFKB1, PTPN23, SDHAF2, MIR210, JAK2, ACOD1, AGER, ITCH, SEMA5A, CCR1, ZNF354C, PRKACA, MECP2, TLR2,
NKX3-1, CACTIN, MIR383, ATG12, MCC, KLK3, TRAIP, WT1, MIR20A, PTPRR, NLRP3, FURIN, MIR520H, CUL3, TMEM119, JAK3, HHEX, MIR920, APLNR, PTGER1, TSC22D1, THY1, WNT11, TGFB2, ITGB1,
PRL, CBLB, SOCS5, SEMA6A, GPR137, PPARA, ALPK2, TMEM53, FZD7, ERRFI1, FAM76B, BMP3, FSTL3, NR5A2, MIR199B, RNF10, WWC3, CD33, SH2B3, MNDA, UCN, TLE3, HAVCR2, LILRB1, RIPOR2,
TLR3, DHX58, MIR494, DRD1, CLEC12A, MIR148A, HPN, TFF2, MIR192, OGT, KLKB1, MIR146B, ALDH1A1, BIN1, SERPINF2, IL4I1, ULK1, KISS1, GPER1, RPS6KA5, PTPN22, CPTP, KAT5, AGTR2, MIR486-1,
ITGA4, REG3A, ADCY7, FOXJ2, GRK2, ITGB3, HMGB1, SLIT1, SRI, MIR93, RFLNB, LILRA5, MIR302A, MIR204, STK39, AKAP8, BMP4, CYP51A1, BCL11A, MIR302D, E2F2, IGFBP5, THBD, LRP4, TMEM131L,
RETN, PSMB10, PDE3B, MIR15A, NR1H3, CALCA, ERFE, MIR128-1, PLK2, SEMA6D, CERS1, TCTA, MIR146A, COL4A2, ITGA9, PTGER3, MYC, MIR766, WWC1, PLA2G5, FBLN5, LAPTM5, PTGER4, FAP, FBXO11,
GPNMB, ACTN3, TRIB1, DEFB114, TIMP1, FN1, IL37, PTHLH, CD300LF, TNFRSF1B, DYNLT1, PPARG, MACIR, HDAC2, KNG1, SMAD6, BTLA, CXCR3, FOXA1, MIR197, IL17F, RAB11FIP3, BRCA2, MIR153-1, MIR29C,
IFNG, PIK3CB, CIDEA, ZFPM1, LNPEP, ZNF675, CDK6, RPS6KA4, COL4A3, GDF10, LILRB3, MIR106A, GJA5, ORM1, TNFRSF13B, PRNP, EIF2AK3, STAB1, USP19, TIFAB, CD36, SPP1, BPI, PAG1, PDCD1,
IL17RD, WNK3, USF1, ATF4, TRIM63, PLA2G2D, TRPV3, TACR2, ARRDC3, BCL3, NPPB, CRY1, SCRIB, PTH, SERPINE1, PRKAR1A, HRG, BCR, MIR28, MIR640, STC1, ADAMTS5, NMB, RGCC, TMEM176A,
CBL, SELENOS, MIR143, SOX6, F12, MAP2, CLDN5, UFL1, PRKCD, MIR10A, ANGPTL4, ZNF750, YWHAH, PPP2CA, PTPN6, NR5A1, FOXP1, TMEM178A, NPFF, EZH2, TMEM176B, CLNK, EPPK1, NPPA, CBLN1,
MORC3, MUL1, SLC11A1, EFNB3, GATA5, PCTP, PDCD1LG2, MIR125A, ANGPT4, MIR573, RUNX3, LMNA, CUEDC2, ELANE, SHC1, HGS, ROBO2, FGL1, SERPINF1, HOMER2, MILR1, HOMER3, RPS6KA6, ELF4, MIR302C,
MRGPRD, STATH, ILRUN, CUL4A, CD300A, PSG9, VGLL4, WNT5A, SIGLEC1, ARHGEF2, DOCK5, MIR17, MIR98, VASN, HEY2, CD9, HES1, PLA2G2F, HSPA9, G6PD, MIR24-1, OTUD5, MIR193A, CCN6, IL12B,
PTPRS, ADAMTS12, GLRA1, FOXC2, FGR, APOA2, LILRB4, RNF216, LGALS9C, MIR361, MMP2, ULK2, NF1, MIR27B, GDPD2, IHH, PTPN13, PML, RBPJ, APOA4, KRT15, MIR19B1, LGR4, THBS2, RAG2,
HCRT, MIR375, PRDM16, SEMA4A, MC4R, IL10, SOX11, GNAS, RPS19, CDH1, LOXL2, NPTN, MIR30E, MLIP, ACVR2A, SRSF6, PSMB9, KLF7, SAP130, PSMA3, MIR181A2, SLC6A4, LGALS3, P2RX7, ARID4A,
GDI1, KCNK9, MIR30C1, REG3G, PRKG1, ROCK1, IL6R, LAG3, CYGB, N4BP1, ADAMTS7, SPRED3, MIR132, ATM, DAAM2, MIR708, SERPINB1, INHBA, PAEP, CYLD, GORASP1, INS, TIPE2, SLAMF1, GP1BA,
MAD2L2, GJD3, PYDC2, TRIM11, IRGM, MIR365A, LBP, PTEN, MAFB, SPRED2, MIR320A, FLCN, IL33, PDE4D, FGG, MYLIP, TGFB1, CXCL10, HAMP, SERPINE2, NAV3, TAOK3, GATA3, EGFR, APOC1,
TBX21, OAS1, LGALS9B, SPRY1, MTNR1B, PDGFB, SOX9, LRFN5, BMPR2, MC1R, ILDR2, MIR1298, GAL, CARD17P, GLI3, MIR200B, F2R, MAG, GBP1, MIR377, AVP, SOX15, MIR142, PLAUR, PTPRG,
TMEM98, HLA-G, CNTFR, NAPEPLD, YY1, DDB1, TWIST1, CX3CL1, APOC2, SAP30, BGLAP, FOXP3, IL23R, PIBF1, SSC5D, CNMD, IL1A, FOXO1, PLCL1, PDE4B, PRKCA, GREM1, MIR424, MINAR1, CHID1,
CLSTN3, MIR106B, TRPM4, PTCH1, MARK1, BCOR, F11, CD160, CCR7, INPP5D, IL33R, MIR34C, RFLNA, LOXL3, KLF2, AMOT, KREMEN1, STAC2, EFNA3, ASCL2, FBLN1, RELA, FBXW7, MYOCD, AHSG,
MIR935, ARRB1, HDAC1, LEF1, NLRP12, CCN3, RUFY3, RTN4, STAT3, BANF1, MIR200C, MIR221, RBX1, SEMA6C, CERS2, NEUROG1, VTN, ANXA1, LTF, MIR34B, MIR215, ITGAV, EPN1, DUSP10, SLC12A2,
RELB, MIR195, IL1R2, CD69, ZC3H12A, IL31RA, MIR217, PSMA1, MIR31, MIRLET7C, DSG2, MIR19A, SOST, CLEC4A, EPHA4, CTNNB1, SLC2A10, SPINK5, ADAMTS9, CRYBA1, IGDCC4, SPARC, CTLA4, CX3CR1, PLAT,
SOX10, KIAA0319, ADAMTS1, F2, GADD45A, FOXE3, PTPRO, TICAM2, DLK1, REST, PSMA7, EVL, ZFPM2, LST1, IFNGR1, CD38, FXR1, GATA4, CTNND1, FASLG, TAFA3, MIR105-1, MRGPRX1, PPP1R11, TGFB3,
CEBPB, TAC1, ADORA1, TFPI, HOOK3, ZNF423, BTK, MIR877, STUB1, WNT4, CD200, CD24, TNFSF18, GPATCH3, GDF2, NKX3-2, SLC4A2, VSIR, ROBO1, RAC1, PARP1, VEGFA, TRAK2, ID1, DCC,
C1QBP, MIR302B, ZBTB7B, NFIB, ZNF683, ACVR1B, C1QTNF1, SFRP1, DLX2, MIR34A, CRTAM, MIR520B, PAK1, TIGIT, TSKU, SAP30L, MIR144, HOXA5, LDLRAD4, PSMA5, SHOC2, KRIT1, SUDS3, HDAC7, CCL11,
TNFRSF21, ABHD6, TNFRSF14, ASB1, MIR133A1, MIR1-1, PIK3CG, GBP7, CHSY1, STAT1, SVEP1, RTN4R, FGB, PLG, CALR, CARD18, ENPP1, TOMM70, IP6K1, TFE3, NR1H4, MIR214, IL27RA, KREMEN2, NPLOC4,
MIR155, CEACAM1, TRIB2, ARG2, P2RX4, MIR129-1, LRRC17, IL23A, ATP2B1, MIR20B, TRIM46, SMAD3, MIR92A1, ADM, MSTN, SERPINB2, NCKAP1L, NEGR1, TEK, NMU, ADAM17, MIR492, MIR21, SRGN, DUSP3,
RBP4, HS3ST5, CORO1C, SEMA3E, IFNL1, ADRB3, TWSG1, SPN, TASOR2, DLG5, FBN1, ADRA2A, DAB2IP, MIR208A, EFNA1, CCN4, PAX6, GPR55, MIR520C, TNFSF4, NAXE, FGF8, SPSB3, AXL, WWC2,
PYCARD, NOVA2, ZC3H8, SPI1, MIR372, RARA, EFEMP1, KCNK2, NKX2-1, ARHGAP4, NLRC3, SFRP2, MIR338, MIR135A1, GPR137B, FYN, FERMT1, ING2, BMP2, POU4F2, SORL1, PGK1, WNT9A, RAPGEF2, MIR27A,
TNNT1, ATP1A2, MIR329-1, TLR4, XAF1, CASP3, ROCK2, SEMA3G, PSMB4, IL36RN, CTDP1, MIR590, DPYSL5, BRMS1, MIR199A1, NR1D1, KLF15, HOXA7, CAV3, REL, HSPG2, MIR505, WDTC1, SKI, MIR29A,
SPRY2, CCL3, ADTRP, MIR25, APOA1, SULF1, MIR140, CD200R1, ANXA4, LRPAP1, GDF5, IL15, APOD, WNT9B, PTPRC, LPIN1, TSPO, GPR174, PSMA4, IL18R1, AVPR1A, HES5, IFNB1, HMGCR, BBS2,
PROCR, PDGFRA, ING1, PTK2B, GHSR, SARS1, SYT11, MIR873, B2M

Exact source: GO:0051241
